SIK2 (Homo sapiens): relations recorded in MSigDB transcription factor motif sets

SIK2 has its expression controlled by ATF1; ATF2; ATF4; ATF6; ATP12A; CREB1; E2F1; EGR1; EGR2; EGR3; EGR4; ESRRA; MEF2A; PAX4; POU2F1; RB1; RREB1; SF1; SP1; SREBF1; TCF3; TFDP1; XBP1; ZEB1.